Gene set: X-linked endothelial corneal dystrophy
Species: Homo sapiens
Database: Enrichr library Jensen DISEASES
Set type: genes associated with a disease
Resource: http://diseases.jensenlab.org/

Genes (17):
- NALCN (sodium leak channel, non-selective)
- H3C10 (H3 clustered histone 10)
- H3C7 (H3 clustered histone 7)
- PREX2 (phosphatidylinositol-3,4,5-trisphosphate dependent Rac exchange factor 2)
- H3C3 (H3 clustered histone 3)
- COL8A2 (collagen type VIII alpha 2 chain)
- SLC4A11 (solute carrier family 4 member 11)
- H3C6 (H3 clustered histone 6)
- H3C4 (H3 clustered histone 4)
- H3C2 (H3 clustered histone 2)
- TMOD1 (tropomodulin 1)
- H3C11 (H3 clustered histone 11)
- CAPN6 (calpain 6)
- H3C8 (H3 clustered histone 8)
- VSX1 (visual system homeobox 1)
- ITGBL1 (integrin subunit beta like 1)
- H3C1 (H3 clustered histone 1)
